Set: Urothelial carcinoma GSE3167
Species: Homo sapiens
Database: Enrichr library Disease Signatures from GEO down 2014
Study: GSE3167
Set type: genes differentially expressed in disease samples or models against controls
Resource: http://www.ncbi.nlm.nih.gov/geo/

Genes (300):
A4GNT AANAT AASS ABCB6 ABHD4 ACE2 ACTR5 ADAM3A ADAMTS8 ADCK2 AFG3L2 AGGF1 AHI1 ALDH3A1 ALDH3A2 ALKBH1 ANKHD1 ANTXR1 AP3B1 APH1B ARFGEF2 ARL3 ARL5C ARRB1 ATG13
BBS4 BLTP1 BLVRA BLZF1 BNIP1 BRD8 BTN3A1 C22orf46P C7orf25 CA5BP1 CALML5 CBLL1 CCDC14 CCHCR1 CD1E CD47 CD7 CDH20 CDK5R2 CDKN1C CELSR1 CFB CFI CGGBP1 COG2
COL9A2 COQ6 COQ7 CPNE6 CRADD CRYBB2 CSPG4P1Y CTAGE9 CTDSPL CTSZ CYP39A1 DDC DHX34 DIPK1A DLEU2 DLG3 DNAJC1 DNASE1 DND1 DOCK9 DOLK DPH5 DYNC2H1 DYRK1A EDDM3A
EEF1G EIF2AK2 EIF4ENIF1 ELMO2 ENOX2 ENPP3 ENTPD7 ETFDH ETV3 FABP3P2 FAM162A FARS2 FBXO2 FBXW4 FCF1 FGFR2 FGFR4 FKBP15 FLJ13224 FLT3LG FNIP1 FSCN2 FUT2 FZD1 GALNT7
GATA1 GLRX3 GMEB2 GNAL GNAQ GNAZ GNPTAB GOLGA1 GOSR2 GRIN1 GRIN2D GRK2 GTF2IRD2 GTF3C4 GZMA H1-3 H1-4 H2AC17 H2BC14 H4C8 HCG9 HCN3 HEMK2 HERC4 HOXA10
HOXA11 HOXB13 IFNAR2 IFT38 IMPDH1 ING4 INS INSL3 IREB2 KCND3 KCNIP2 KCTD2 KIF2A KLHL26 KRT31 KRT36 KRT81 LOC100506571 LOC81691 LPP LRP5L LRRC14 MAFK MAN1A2 MAP3K13
MED20 MEIS1 METAP2 MFAP3 MIPEP MKRN2 MLH3 MLLT10 MLN MOK MON2 MPPE1 MSRB2 MTHFR MTM1 MTUS1 MUL1 MYH3 MYL3 MYO9A N4BP2L2 NAT8 NCBP1 NDRG2 NFIC
NFIX NFX1 NGDN NME7 NOTCH2 NRF1 NSD1 NUDT13 NXF3 OMP OVOL2 OXT P3H2 PARG PCDH7 PCDHA3 PCM1 PDE6B PDE8A PDILT PDPK1 PDZK1IP1 PEX11A PHF20 PHF20L1
PHF3 PIGR PIK3CB POLR2C PPP2R5A PRKAG2 PRODH PRR14 PRSS12 PSTPIP2 PTH PTPRN2 PYGB QRSL1 RAD17 RANBP10 RAPGEF2 RAPGEF3 RBBP5 RBFOX2 RFPL1 RHBDL1 RNASE4 RNF24 RPRD2
RPS14 RPS6KA2 RPS6KB1 RRAS RSU1 RUFY3 SAP30 SCARA3 SDC3 SDHD SECTM1 SEL1L SEMA3E SENP7 SIRT5 SLC15A2 SLC25A12 SLC2A9 SLC31A1 SLC35C1 SLC38A7 SMPD1 SORBS3 SOX1 SOX18
SPEG SSTR4 STARD5 STMN3 STOML1 STS STX7 SYK SZRD1 TBC1D9B TDRD3 TENM3 TGDS TGM2 THRA TJP3 TLR3 TMCO6 TMEM120B TRDV3 TREX2 TRIM23 TRIM50 TSGA10 TSHR
TSPAN5 TTC12 UBE2I UNKL USP20 VPS41 WNT5B YIPF1 ZBTB7A ZC3H12A ZER1 ZFP30 ZFR ZHX3 ZNF134 ZNF189 ZNF202 ZNF276 ZNF280B ZNF41 ZNF480 ZNF573 ZNF672 ZNF780B ZXDA
